# Demyelinating peripheral neuropathy

Organism: Homo sapiens
Source: Human Phenotype Ontology gene annotations

Demyelinating neuropathy is characterized by slow nerve conduction velocities with reduced amplitudes of sensory/motor nerve conduction and prolonged distal latencies.

Genes with this phenotype in their diseases (58):
- ABHD12 (abhydrolase domain containing 12, lysophospholipase): PHARC syndrome (OMIM:612674, 11/12)
- ACO2 (aconitase 2): infantile cerebellar-retinal degeneration (OMIM:614559)
- ADAR (adenosine deaminase RNA specific): Aicardi-Goutières syndrome (ORPHA:51, occasional)
- AFG3L2 (AFG3 like matrix AAA peptidase subunit 2): Early-onset spastic ataxia-myoclonic epilepsy-neuropathy syndrome (ORPHA:313772, frequent)
- BAG3 (BAG cochaperone 3): myofibrillar myopathy 6 (OMIM:612954, 1/3)
- DEGS1 (delta 4-desaturase, sphingolipid 1): leukodystrophy, hypomyelinating, 18 (OMIM:618404, very rare)
- DMXL2 (Dmx like 2): Polyendocrine-polyneuropathy syndrome (ORPHA:453533, frequent)
- DNAJC3 (DnaJ heat shock protein family (Hsp40) member C3): Juvenile-onset diabetes mellitus-central and peripheral neurodegeneration syndrome (ORPHA:445062, frequent)
- ERCC2 (ERCC excision repair 2, TFIIH core complex helicase subunit): Xeroderma pigmentosum-Cockayne syndrome complex (ORPHA:220295, frequent)
- ERCC3 (ERCC excision repair 3, TFIIH core complex helicase subunit): Xeroderma pigmentosum-Cockayne syndrome complex (ORPHA:220295, frequent)
- ERCC4 (ERCC excision repair 4, endonuclease catalytic subunit): Xeroderma pigmentosum-Cockayne syndrome complex (ORPHA:220295, frequent)
- ERCC5 (ERCC excision repair 5, endonuclease): Xeroderma pigmentosum-Cockayne syndrome complex (ORPHA:220295, frequent)
- ERCC6 (ERCC excision repair 6, chromatin remodeling factor): Cockayne syndrome type 3 (ORPHA:90324, frequent)
- ERCC8 (ERCC excision repair 8, CSA ubiquitin ligase complex subunit): Cockayne syndrome type 3 (ORPHA:90324, frequent)
- GDAP1 (ganglioside induced differentiation associated protein 1): Charcot-Marie-Tooth disease type 4A (ORPHA:99948, occasional)
- HARS1 (histidyl-tRNA synthetase 1): Autosomal dominant Charcot-Marie-Tooth disease type 2W (ORPHA:488333, very frequent)
- HK1 (hexokinase 1): Charcot-Marie-Tooth disease type 4G (ORPHA:99953, very frequent)
- IFIH1 (interferon induced with helicase C domain 1): Aicardi-Goutières syndrome (ORPHA:51, occasional)
- ITPR3 (inositol 1,4,5-trisphosphate receptor type 3): immunodeficiency 133 (OMIM:621254, 1/1)
- LIG3 (DNA ligase 3): Mitochondrial neurogastrointestinal encephalomyopathy (ORPHA:298, frequent)
- LSM11 (LSM11, U7 small nuclear RNA associated): Aicardi-Goutières syndrome (ORPHA:51, occasional)
- MANBA (mannosidase beta): beta-mannosidosis (OMIM:248510, occasional)
- MOGS (mannosyl-oligosaccharide glucosidase): MOGS-congenital disorder of glycosylation (OMIM:606056, 1/1)
- MT-ATP6 (mitochondrially encoded ATP synthase 6): Mitochondrial DNA-associated Leigh syndrome (ORPHA:255210, occasional)
- MT-ND1 (mitochondrially encoded NADH dehydrogenase 1): Mitochondrial DNA-associated Leigh syndrome (ORPHA:255210, occasional)
- MT-ND2 (mitochondrially encoded NADH dehydrogenase 2): Mitochondrial DNA-associated Leigh syndrome (ORPHA:255210, occasional)
- MT-ND3 (mitochondrially encoded NADH dehydrogenase 3): Mitochondrial DNA-associated Leigh syndrome (ORPHA:255210, occasional)
- MT-ND4 (mitochondrially encoded NADH dehydrogenase 4): Mitochondrial DNA-associated Leigh syndrome (ORPHA:255210, occasional)
- MT-ND5 (mitochondrially encoded NADH dehydrogenase 5): Mitochondrial DNA-associated Leigh syndrome (ORPHA:255210, occasional)
- MT-ND6 (mitochondrially encoded NADH dehydrogenase 6): Mitochondrial DNA-associated Leigh syndrome (ORPHA:255210, occasional)
- MT-TK (mitochondrially encoded tRNA lysine): Mitochondrial DNA-associated Leigh syndrome (ORPHA:255210, occasional)
- MT-TL1 (mitochondrially encoded tRNA leucine 1 (UUA/G)): Mitochondrial DNA-associated Leigh syndrome (ORPHA:255210, occasional)
- MT-TV (mitochondrially encoded tRNA valine): Mitochondrial DNA-associated Leigh syndrome (ORPHA:255210, occasional)
- MT-TW (mitochondrially encoded tRNA tryptophan): Mitochondrial DNA-associated Leigh syndrome (ORPHA:255210, occasional)
- NDRG1 (N-myc downstream regulated 1): Charcot-Marie-Tooth disease type 4D (ORPHA:99950, very frequent)
- NRCAM (neuronal cell adhesion molecule): neurodevelopmental disorder with neuromuscular and skeletal abnormalities (OMIM:619833, 1/10)
- PLAAT3 (phospholipase A and acyltransferase 3): lipodystrophy, familial partial, type 9 (OMIM:620683, 5/5)
- PLP1 (proteolipid protein 1): Null syndrome (ORPHA:280234, very frequent)
- PMP22 (peripheral myelin protein 22): Charcot-Marie-Tooth disease type 1E (ORPHA:90658, very frequent); Charcot-Marie-Tooth disease type 1A (ORPHA:101081, frequent)
- POLG (DNA polymerase gamma, catalytic subunit): Mitochondrial neurogastrointestinal encephalomyopathy (ORPHA:298, frequent)
- POLR3B (RNA polymerase III subunit B): Charcot-Marie-Tooth disease, demyelinating, IIA 1I (OMIM:619742, 5/6)
- PTRH2 (peptidyl-tRNA hydrolase 2): neurologic, endocrine, and pancreatic disease, multisystem, infantile-onset 1 (OMIM:616263, 2/2)
- RFC1 (replication factor C subunit 1): Cerebellar ataxia with neuropathy and bilateral vestibular areflexia syndrome (ORPHA:504476, frequent)
- RNASEH2A (ribonuclease H2 subunit A): Aicardi-Goutières syndrome (ORPHA:51, occasional)
- RNASEH2B (ribonuclease H2 subunit B): Aicardi-Goutières syndrome (ORPHA:51, occasional)
- RNASEH2C (ribonuclease H2 subunit C): Aicardi-Goutières syndrome (ORPHA:51, occasional)
- RNF168 (ring finger protein 168): RIDDLE syndrome (ORPHA:420741, occasional)
- RNU7-1 (RNA, U7 small nuclear 1): Aicardi-Goutières syndrome (ORPHA:51, occasional)
- RRM2B (ribonucleotide reductase regulatory TP53 inducible subunit M2B): Mitochondrial neurogastrointestinal encephalomyopathy (ORPHA:298, frequent)
- SACS (sacsin molecular chaperone): Autosomal recessive spastic ataxia of Charlevoix-Saguenay (ORPHA:98, frequent)
- SAMHD1 (SAM and HD domain containing deoxynucleoside triphosphate triphosphohydrolase 1): Aicardi-Goutières syndrome (ORPHA:51, occasional)
- SH3TC2 (SH3 domain and tetratricopeptide repeats 2): Charcot-Marie-Tooth disease type 4C (ORPHA:99949, very frequent)
- SLC12A6 (solute carrier family 12 member 6): agenesis of the corpus callosum with peripheral neuropathy (OMIM:218000)
- SOX10 (SRY-box transcription factor 10): PCWH syndrome (OMIM:609136)
- TREX1 (three prime repair exonuclease 1): Aicardi-Goutières syndrome (ORPHA:51, occasional)
- TYMP (thymidine phosphorylase): Mitochondrial neurogastrointestinal encephalomyopathy (ORPHA:298, frequent)
- VRK1 (VRK serine/threonine kinase 1): pontocerebellar hypoplasia type 1A (OMIM:607596, 1/2)
- ZFYVE26 (zinc finger FYVE-type containing 26): Kjellin syndrome (ORPHA:100996, frequent)

Genes in whose patients this phenotype was looked for and not seen (1):
- SPTBN4 : neurodevelopmental disorder with hypotonia, neuropathy, and deafness (OMIM:617519, 0/5)

Further genes annotated to more specific terms (11):
ARHGAP19, BUD13, COA7, GJC2, MPZ, NDC1, NEFL, RNASEH1, SELENOI, SPTBN4, TFG

Identifier: HP:0007108
Parent terms: is a Peripheral neuropathy; is a Abnormal myelination
Child terms with annotated genes: Acute demyelinating polyneuropathy (2); Demyelinating motor neuropathy (8); Demyelinating sensory neuropathy (3)
